# MRPS33

Organism: Homo sapiens
Source: miEAA, NPInter precursor

microRNAs (4):
- hsa-mir-30c-1
- hsa-mir-320a
- hsa-mir-99a
- hsa-mir-150
